lipid carrier activity
Mus musculus, Gene Ontology annotations

Directly binding to a specific lipid and delivering it either to an acceptor molecule or to a specific location.

Identifier: GO:0005319
Parent terms: is a molecular carrier activity
Child terms with annotated genes: lipid transfer activity (75); intramembrane lipid carrier activity (60); lipid chaperone activity (2)
Aspect: molecular function
Evidence codes: IBA biological aspect of ancestor; IDA direct assay; IEA electronic annotation; IMP mutant phenotype; ISO sequence orthology

Genes annotated directly (10):
- Npc2 (NPC intracellular cholesterol transporter 2): enables, IEA; ISO
- Atp8b1 (ATPase, class I, type 8B, member 1): enables, IMP PMID:20852622
- Gm2a (GM2 ganglioside activator protein): enables, IBA; ISO
- Apoa1 (apolipoprotein A-I): enables, IDA PMID:11744719; IMP PMID:1496008
- Pitpnm2 (phosphatidylinositol transfer protein, membrane-associated 2): enables, ISO
- Mttp (microsomal triglyceride transfer protein): enables, IDA PMID:12072432; IEA; ISO
- Apom (apolipoprotein M): enables, IBA; IEA; ISO
- Apoe (apolipoprotein E): enables, ISO; IEA
- Abca12 (ATP-binding cassette, sub-family A member 12): enables, IBA; IEA; ISO
- Apoa2 (apolipoprotein A-II): enables, IEA; ISO

Genes annotated directly: enables, IEA (5):
- Abca1 (ATP-binding cassette, sub-family A member 1)
- Abca4 (ATP-binding cassette, sub-family A member 4)
- Apob (apolipoprotein B)
- Npc1 (NPC intracellular cholesterol transporter 1)
- Npc1l1 (NPC1 like intracellular cholesterol transporter 1)

Genes annotated directly: enables, IBA (12):
- Abca14 (ATP-binding cassette, sub-family A member 14)
- Abca6 (ATP-binding cassette, sub-family A member 6)
- Abca5 (ATP-binding cassette, sub-family A member 5)
- Abca17 (ATP-binding cassette, sub-family A member 17)
- Abca16 (ATP-binding cassette, sub-family A member 16)
- Abca8a (ATP-binding cassette, sub-family A member 8a)
- Abca13 (ATP-binding cassette, sub-family A member 13)
- Abca9 (ATP-binding cassette, sub-family A member 9)
- Abca3 (ATP-binding cassette, sub-family A member 3)
- Abca2 (ATP-binding cassette, sub-family A member 2)
- Abca15 (ATP-binding cassette, sub-family A member 15)
- Abca8b (ATP-binding cassette, sub-family A member 8b)

Further genes annotated to more specific terms (113):
- Abca7 (ATP-binding cassette, sub-family A member 7)
- Abcb1a (ATP-binding cassette, sub-family B member 1A)
- Abcb1b (ATP-binding cassette, sub-family B member 1B)
- Abcb4 (ATP-binding cassette, sub-family B member 4)
- Abcg1 (ATP binding cassette subfamily G member 1)
- Abcg5 (ATP binding cassette subfamily G member 5)
- Abcg8 (ATP binding cassette subfamily G member 8)
- Ano3 (anoctamin 3)
- Ano4 (anoctamin 4)
- Ano6 (anoctamin 6)
- Ano7 (anoctamin 7)
- Ano9 (anoctamin 9)
- Apoa4 (apolipoprotein A-IV)
- Apoa5 (apolipoprotein A-V)
- Arv1 (ARV1 homolog, fatty acid homeostasis modulator)
- Atg2a (autophagy related 2A)
- Atg2b (autophagy related 2B)
- Atg9a (autophagy related 9A)
- Atg9b (autophagy related 9B)
- Atp10a (ATPase, class V, type 10A)
- Atp10b (ATPase, class V, type 10B)
- Atp11a (ATPase, class VI, type 11A)
- Atp11b (ATPase, class VI, type 11B)
- Atp11c (ATPase, class VI, type 11C)
- Atp8a1 (ATPase phospholipid transporting 8A1)
- Atp8a2 (ATPase, aminophospholipid transporter-like, class I, type 8A, member 2)
- Atp8b2 (ATPase, class I, type 8B, member 2)
- Atp8b3 (ATPase, class I, type 8B, member 3)
- Atp8b4 (ATPase, class I, type 8B, member 4)
- Atp8b5 (ATPase, class I, type 8B, member 5)
- Atp9a (ATPase, class II, type 9A)
- Atp9b (ATPase, class II, type 9B)
- Bltp1 (bridge-like lipid transfer protein family member 1)
- Bltp3b (bridge-like lipid transfer protein family member 3B)
- C2cd2l (C2 calcium-dependent domain containing 2-like)
- Cdc50a (cell division cycle 50 P4-ATPase accessory subunit A)
- Cdc50b (cell division cycle 50 P4-ATPase accessory subunit B)
- Cert1 (ceramide transporter 1)
- Cidea (cell death-inducing DNA fragmentation factor, alpha subunit-like effector A)
- Cideb (cell death-inducing DNA fragmentation factor, alpha subunit-like effector B)
- Cidec (cell death-inducing DFFA-like effector c)
- Clptm1l (CLPTM1-like)
- Cptp (ceramide-1-phosphate transfer protein)
- Esyt1 (extended synaptotagmin-like protein 1)
- Fabp1 (fatty acid binding protein 1, liver)
- Gltp (glycolipid transfer protein)
- Gltpd2 (glycolipid transfer protein domain containing 2)
- Gramd1a (GRAM domain containing 1A)
- Gramd1b (GRAM domain containing 1B)
- Gramd1c (GRAM domain containing 1C)
- Mfsd2a (MFSD2 lysolipid transporter A, lysophospholipid)
- Mfsd2b (MFSD2 lysolipid transporter B, sphingolipid)
- Nme4 (NME/NM23 nucleoside diphosphate kinase 4)
- Osbp (oxysterol binding protein)
- Osbpl10 (oxysterol binding protein-like 10)
- Osbpl11 (oxysterol binding protein-like 11)
- Osbpl2 (oxysterol binding protein-like 2)
- Osbpl3 (oxysterol binding protein-like 3)
- Osbpl5 (oxysterol binding protein-like 5)
- Osbpl6 (oxysterol binding protein-like 6)
- Osbpl7 (oxysterol binding protein-like 7)
- Osbpl8 (oxysterol binding protein-like 8)
- Osbpl9 (oxysterol binding protein-like 9)
- Pctp (phosphatidylcholine transfer protein)
- Pdzd8 (PDZ domain containing 8)
- Pheta1 (PH domain containing endocytic trafficking adaptor 1)
- Pheta2 (PH domain containing endocytic trafficking adaptor 2)
- Pitpna (phosphatidylinositol transfer protein, alpha)
- Pitpnb (phosphatidylinositol transfer protein, beta)
- Pitpnc1 (phosphatidylinositol transfer protein, cytoplasmic 1)
- Pitpnm1 (phosphatidylinositol transfer protein, membrane-associated 1)
- Pitpnm3 (PITPNM family member 3)
- Plekha3 (pleckstrin homology domain containing A3)
- Plekha8 (pleckstrin homology domain containing A8)
- Plekhj1 (pleckstrin homology domain containing J1)
- Plscr1 (phospholipid scramblase 1)
- Plscr1l1 (phospholipid scramblase 1 like 1)
- Plscr2 (phospholipid scramblase 2)
- Plscr3 (phospholipid scramblase 3)
- Plscr4 (phospholipid scramblase 4)
- Plscr5 (phospholipid scramblase family, member 5)
- Pltp (phospholipid transfer protein)
- Prelid1 (PRELI domain containing 1)
- Prelid2 (PRELI domain containing 2)
- Prelid3a (PRELI domain containing 3A)
- Prelid3b (PRELI domain containing 3B)
- Psap (prosaposin)
- Ptch1 (patched 1)
- Rft1 (RFT1 homolog)
- Scp2 (sterol carrier protein 2, liver)
- Serinc2 (serine incorporator 2)
- Serinc3 (serine incorporator 3)
- Serinc5 (serine incorporator 5)
- Spns2 (SPNS lysolipid transporter 2, sphingosine-1-phosphate)
- Star (steroidogenic acute regulatory protein)
- Stard3 (StAR related lipid transfer domain containing 3)
- Stard4 (StAR related lipid transfer domain containing 4)
- Stard5 (StAR related lipid transfer domain containing 5)
- Stard7 (StAR related lipid transfer domain containing 7)
- Tmem41b (transmembrane protein 41B)
- Tmem63b (transmembrane protein 63b)
- Tnfaip8l3 (tumor necrosis factor, alpha-induced protein 8-like 3)
- Triap1 (TP53 regulated inhibitor of apoptosis 1)
- Tspo (translocator protein)
- Ttpa (tocopherol (alpha) transfer protein)
- Vat1 (vesicle amine transport 1)
- Vdac2 (voltage-dependent anion channel 2)
- Vmp1 (vacuole membrane protein 1)
- Vps13a (vacuolar protein sorting 13A)
- Vps13c (vacuolar protein sorting 13C)
- Xkr4 (XK related 4)
- Xkr8 (XK related 8)
- Xkr9 (XK related 9)
